GO term: death domain binding
Species: Danio rerio
Database: Gene Ontology annotations
Description: Binding to a death domain of a protein. The death domain (DD) is a homotypic protein interaction module composed of a bundle of six alpha-helices. DD bind each other forming oligomers. Some DD-containing proteins are involved in the regulation of apoptosis and inflammation through their activation of caspases and NF-kappaB.
Identifier: GO:0070513
Parent terms: is a protein domain specific binding
Aspect: molecular function
Evidence codes: IEA electronic annotation

Genes annotated directly (2):
- cradd (CARD and death domain containing adaptor protein): enables, IEA
- si:dkey-29h14.10 (si:dkey-29h14.10): enables, IEA
